Gene list: 18180321-SuppTable2
Species: Homo sapiens
Database: Harmonizome dataset GeneSigDB Published Gene Signatures
Study: PMID:18180321
Link: http://genesigdb.org/genesigdb/signaturedetail.jsp?signatureId=18180321-SuppTable2
Set type: PubMedID
Association: gene-PubMedID associations by PubMedID of publication reporting gene signature
Measurement: association by data aggregation

Genes (145):
- A2M (alpha-2-macroglobulin)
- ACTN3 (actinin alpha 3)
- ACTR3 (actin related protein 3)
- ADCY7 (adenylate cyclase 7)
- ADRB2 (adrenoceptor beta 2)
- AHR (aryl hydrocarbon receptor)
- AKAP3 (A-kinase anchoring protein 3)
- ALDOA (aldolase, fructose-bisphosphate A)
- APLN (apelin)
- BIRC3 (baculoviral IAP repeat containing 3)
- BSN (bassoon presynaptic cytomatrix protein)
- BST1 (bone marrow stromal cell antigen 1)
- BTG1 (BTG anti-proliferation factor 1)
- BTG2 (BTG anti-proliferation factor 2)
- CASP8 (caspase 8)
- CCL5 (C-C motif chemokine ligand 5)
- CCNA2 (cyclin A2)
- CD2 (CD2 molecule)
- CD3D (CD3 delta subunit of T-cell receptor complex)
- CD44 (CD44 molecule (IN blood group))
- CD5 (CD5 molecule)
- CD53 (CD53 molecule)
- CD6 (CD6 molecule)
- CDK2 (cyclin dependent kinase 2)
- CKM (creatine kinase, M-type)
- CORO1A (coronin 1A)
- CRYAB (crystallin alpha B)
- CSRP3 (cysteine and glycine rich protein 3)
- CST11 (cystatin 11)
- CTSE (cathepsin E)
- CXCL10 (C-X-C motif chemokine ligand 10)
- CXCR4 (C-X-C motif chemokine receptor 4)
- CYBB (cytochrome b-245 beta chain)
- DDAH1 (dimethylarginine dimethylaminohydrolase 1)
- DDX24 (DEAD-box helicase 24)
- DNAJA1 (DnaJ heat shock protein family (Hsp40) member A1)
- DNASE1L3 (deoxyribonuclease 1L3)
- EIF2AK3 (eukaryotic translation initiation factor 2 alpha kinase 3)
- ETS1 (ETS proto-oncogene 1, transcription factor)
- EVL (Enah/Vasp-like)
- FABP3 (fatty acid binding protein 3)
- FCN1 (ficolin 1)
- FHL1 (four and a half LIM domains 1)
- FUT4 (fucosyltransferase 4)
- FXYD5 (FXYD domain containing ion transport regulator 5)
- GAD1 (glutamate decarboxylase 1)
- GAS6 (growth arrest specific 6)
- GFRA2 (GDNF family receptor alpha 2)
- GIMAP4 (GTPase, IMAP family member 4)
- GLYCAM1 (glycosylation dependent cell adhesion molecule 1 (pseudogene))
- GP2 (glycoprotein 2)
- GPC2 (glypican 2)
- GPM6B (glycoprotein M6B)
- GRIN2D (glutamate ionotropic receptor NMDA type subunit 2D)
- GZMM (granzyme M)
- HES5 (hes family bHLH transcription factor 5)
- HHEX (hematopoietically expressed homeobox)
- HNRNPD (heterogeneous nuclear ribonucleoprotein D)
- HPSE (heparanase)
- HRC (histidine rich calcium binding protein)
- HSD3B1 (hydroxy-delta-5-steroid dehydrogenase, 3 beta- and steroid delta-isomerase 1)
- HSPB7 (heat shock protein family B (small) member 7)
- ICAM1 (intercellular adhesion molecule 1)
- IGF2 (insulin like growth factor 2)
- IGFBP2 (insulin like growth factor binding protein 2)
- IGFBP3 (insulin like growth factor binding protein 3)
- IL16 (interleukin 16)
- IL1B (interleukin 1 beta)
- IL6R (interleukin 6 receptor)
- KLHL41 (kelch like family member 41)
- LALBA (lactalbumin alpha)
- LAPTM5 (lysosomal protein transmembrane 5)
- LAT (linker for activation of T cells)
- LCK (LCK proto-oncogene, Src family tyrosine kinase)
- LCP2 (lymphocyte cytosolic protein 2)
- LGALS7 (galectin 7)
- LPXN (leupaxin)
- LTB (lymphotoxin beta)
- MAP3K8 (mitogen-activated protein kinase kinase kinase 8)
- MAPK6 (mitogen-activated protein kinase 6)
- MB (myoglobin)
- MEFV (MEFV innate immunity regulator, pyrin)
- MFNG (MFNG O-fucosylpeptide 3-beta-N-acetylglucosaminyltransferase)
- MSX1 (msh homeobox 1)
- MYBPH (myosin binding protein H)
- MYOG (myogenin)
- MYOM1 (myomesin 1)
- MYOM2 (myomesin 2)
- NAPSA (napsin A aspartic peptidase)
- NFYC (nuclear transcription factor Y subunit gamma)
- NPY (neuropeptide Y)
- OMG (oligodendrocyte myelin glycoprotein)
- PCLAF (PCNA clamp associated factor)
- PDE6H (phosphodiesterase 6H)
- PDLIM3 (PDZ and LIM domain 3)
- PFKM (phosphofructokinase, muscle)
- PGAM2 (phosphoglycerate mutase 2)
- PGM1 (phosphoglucomutase 1)
- PHLDA1 (pleckstrin homology like domain family A member 1)
- PKIB (cAMP-dependent protein kinase inhibitor beta)
- PLAUR (plasminogen activator, urokinase receptor)
- PLCG2 (phospholipase C gamma 2)
- PLXNA3 (plexin A3)
- POLE (DNA polymerase epsilon, catalytic subunit)
- PPP1R1A (protein phosphatase 1 regulatory inhibitor subunit 1A)
- PRF1 (perforin 1)
- PTK2B (protein tyrosine kinase 2 beta)
- PTPRC (protein tyrosine phosphatase receptor type C)
- PVALB (parvalbumin)
- PYGM (glycogen phosphorylase, muscle associated)
- RASSF5 (Ras association domain family member 5)
- RGS10 (regulator of G protein signaling 10)
- RGS14 (regulator of G protein signaling 14)
- RGS19 (regulator of G protein signaling 19)
- RIPK3 (receptor interacting serine/threonine kinase 3)
- RPS6KB2 (ribosomal protein S6 kinase B2)
- RTN3 (reticulon 3)
- RUNX3 (RUNX family transcription factor 3)
- SCN1B (sodium voltage-gated channel beta subunit 1)
- SELL (selectin L)
- SH2D2A (SH2 domain containing 2A)
- SIPA1 (signal-induced proliferation-associated 1)
- SIX1 (SIX homeobox 1)
- SLC16A6 (solute carrier family 16 member 6)
- SLC22A3 (solute carrier family 22 member 3)
- SLC25A4 (solute carrier family 25 member 4)
- SLPI (secretory leukocyte peptidase inhibitor)
- SMPX (small muscle protein X-linked)
- SOSTDC1 (sclerostin domain containing 1)
- SSR1 (signal sequence receptor subunit 1)
- STK17B (serine/threonine kinase 17b)
- STMN1 (stathmin 1)
- SYK (spleen associated tyrosine kinase)
- TEC (tec protein tyrosine kinase)
- TG (thyroglobulin)
- TNFRSF1B (TNF receptor superfamily member 1B)
- TNNI1 (troponin I1, slow skeletal type)
- TNNI2 (troponin I2, fast skeletal type)
- TRDN (triadin)
- TSPOAP1 (TSPO associated protein 1)
- UBD (ubiquitin like modifier D)
- VCAM1 (vascular cell adhesion molecule 1)
- VIM (vimentin)
- ZAP70 (zeta chain of T cell receptor associated protein kinase 70)
- ZFP36 (ZFP36 zinc finger CCCH-type)
